Organism: Mus musculus
Source: miEAA, miRWalk GO mature

microRNAs (48):
mmu-let-7b-5p mmu-miR-101a-3p mmu-miR-124-3p mmu-miR-136-5p mmu-miR-140-5p mmu-miR-149-5p mmu-miR-15a-5p mmu-miR-16-5p mmu-miR-17-5p mmu-miR-181a-1-3p mmu-miR-181a-5p mmu-miR-181b-5p mmu-miR-18a-5p mmu-miR-190a-5p mmu-miR-195a-5p mmu-miR-19b-3p mmu-miR-205-5p mmu-miR-20a-5p mmu-miR-210-3p mmu-miR-214-3p mmu-miR-216a-5p mmu-miR-217-5p mmu-miR-219a-5p mmu-miR-21a-5p mmu-miR-223-3p
mmu-miR-24-3p mmu-miR-26a-5p mmu-miR-297a-5p mmu-miR-29b-3p mmu-miR-301b-3p mmu-miR-30e-5p mmu-miR-31-5p mmu-miR-324-3p mmu-miR-340-5p mmu-miR-34a-5p mmu-miR-34b-5p mmu-miR-34c-5p mmu-miR-362-5p mmu-miR-425-5p mmu-miR-449a-5p mmu-miR-451a mmu-miR-486a-5p mmu-miR-497a-5p mmu-miR-503-5p mmu-miR-541-5p mmu-miR-758-3p mmu-miR-7b-5p mmu-miR-9-5p

microRNA set: GO0006470 protein dephosphorylation
